microRNA set: negative regulation of ubiquitin-dependent protein catabolic process
Species: Homo sapiens
Database: miEAA, miRPathDB GO Biological process mature

microRNAs (1):
hsa-miR-615-3p
